Gene list: syphilis
Species: Homo sapiens
Database: Harmonizome dataset DISEASES Text-mining Gene-Disease Association Evidence Scores
Description: A primary bacterial infectious disease that is a sexually transmitted systemic disease, has_material_basis_in Treponema pallidum subsp pallidum, which is transmitted_by sexual contact, transmitted_by blood product transfusion, transmitted_by congenital method from mother to fetus or transmitted_by contact with infectious lesions. If left untreated, produces chancres, rashes, and systemic lesions in a clinical course with three stages continued over many years. (Human Disease Ontology, DOID_4166)
Set type: disease
Association: gene-disease associations from automated text-mining of biomedical literature
Measurement: association by text-mining

Genes (178):
EXTL3 TPR CD4 APOH RNF112 CD79A TES PART1 TRO FLYWCH1 F3 LIAS PRSS21 FEZF1 WDFY2 FEZF2 PARP15 ITPA INVS ALB F2 FARSA ALPG ALPP ETV7
ALPL APOLD1 GET4 ATAD2 HBE1 FN1 CPZ IARS1 KIR3DL3 KIR2DS4 OR4F29 AKR7A2 CRP BLOC1S6 IKBKG FLNA LYZ CILP TTC39A IGLV3-9 SLC71A1 FCMR SRY MID2 RHOBTB2
TUBE1 WNT10A SARDH APOBEC3B PDE6D STPG1 RHD CEP104 ARR3 DNAJC16 PRRC2A PER1 WARS1 GOT1 MMP23B ZBTB32 WAPL TAMALIN PPP1R12A IRF6 ROBO4 POMC TAS1R1 GOT2 RPL22
RHCE CD80 EPRS1 CP SPTLC1 TTC34 GGT1 TENT4A SEPTIN1 SERPINB6 HP PNKD IL31RA HPR CCR5 TCEA1 CD83 CFD AMD1 SERPINB8 MOGS CD68 KAT8 CCNE1 PKD2L1
OR10T2 LSR AURKAIP1 RAET1E TGM1 STIL POMP ABO USP9X DCPS CUTA F8 CREG1 MYBPC1 CXCL13 CFB TPRG1L DYNLRB1 CAT TLR2 SUOX ANXA5 TXN BPGM PGAM2
KIR2DL2 GGT2P FLAD1 GZMB STYK1 KEL HES2 ARNT IGLL5 OSTC MRAP LCK KIF5B C4A UBIAD1 ACE SLC25A13 SOX11 KCNA5 SH3BP5 TCHH MBP COL6A1 IL17A MAPK1
TRIM37 FXN SMUG1 NELFCD CD22 FES GALK1 IL4 FKBP4 NCR3 SLC25A16 ASPN RRM1 FTH1 FTL ICAM3 PRF1 CD209 LAP3 OAT MKI67 KNG1 NCAM1 CXCL10 CD27
G6PD B2M IL10
